Kinase: PIK3CD (phosphatidylinositol-4,5-bisphosphate 3-kinase catalytic subunit delta)
Organism: Homo sapiens
Source: KEA3, HIPPIE library
Content: binding partners from HIPPIE

Interacting proteins (80):
AKT1 AKT2 AKT3 AMPH ASCC2 CD19 CD28 CD37 CRK CSF2RB ERAS ERBB3 ERBB4 FGR FLT1 FLT4 GAB2 GNAI2 GNB2 GNB3 GNG11 GNG13 GNG2 GNGT1 GNGT2
HCK HCST IGF1R IL3 IL3RA IL4 INS IRS2 JAK1 JAK3 KDR KITLG LAT MAP2K1 MAP2K2 MRAS NCK1 NGFR NTRK1 OCRL PDK1 PDPK1 PHF11 PIK3CD PIK3CG
PIK3R1 PIK3R2 PIK3R3 PIP4K2A PIP5K1A PIP5K1C PLCB1 PLCB4 PLCD1 PLCD3 PLCD4 PLCG1 PLCG2 PRKCI RAC2 RALY RRAS RRAS2 SRC SYK SYNJ1 SYNJ2 TAGLN TIAM1 TNIP1
TNPO2 TYK2 VAV2 VCAM1 ZAP70
